Organism: Mus musculus
Source: Gene Ontology annotations
Aspect: molecular function
Evidence codes: IBA biological aspect of ancestor; IDA direct assay; IEA electronic annotation; ISO sequence orthology; ISS sequence or structural similarity

Genes annotated directly (5):
- Cavin1 (caveolae associated 1): enables, IDA PMID:9582279; IBA; IEA; ISO
- Imp4 (IMP4, U3 small nucleolar ribonucleoprotein): enables, IEA; IBA
- Lipe (lipase E, hormone sensitive type): enables, ISS PMID:9582279
- Nucleolin (nucleolin multifunctional protein): enables, ISO
- Rpf1 (ribosome production factor 1 homolog): enables, IEA; IBA

GO term: rRNA primary transcript binding
Binding to an unprocessed ribosomal RNA transcript.
Identifier: GO:0042134
Synonyms: pre-rRNA binding
Parent terms: is a rRNA binding
